# mmu-miR-7220-5p

Organism: Mus musculus
Source: DIANA-TarBase v9

Targets supported by HITS-CLIP (6):
Rbm15b, Stxbp3, Nbr1, Tnrc6a, Ccnj, Sema4d
